VU0506013
Homo sapiens, Probes & Drugs

Targets (4):
- NPY1R (neuropeptide Y receptor Y1): cellular pActivity 10.32
- NPY5R (neuropeptide Y receptor Y5): cellular pActivity 8.73
- NPY4R (neuropeptide Y receptor Y4): allosteric modulator; biochemical pActivity 6.9; cellular pActivity 7.94
- NPY2R (neuropeptide Y receptor Y2): cellular pActivity 10.79
